Disease: 46,XY sex reversal 7
Species: Homo sapiens
Database: Alliance of Genome Resources disease annotations
Description: A 46 XY sex reversal characterized by an XY karyotype, phenotypically female genitalia and failure to develop secondary sexual characteristics at puberty including menstruation that has material basis in homozygous or compound heterozygous mutation in DHH on chromosome 12q13.12.
Identifier: DOID:0111774
Synonyms: DHH-related 46,XY gonadal dysgenesis, complete; DHH-related 46,XY gonadal dysgenesis, complete or partial; DHH-related 46,XY sex reversal, partial or complete; GDXYM; SRXY7; XY gonadal dysgenesis, male limited
Parent terms: is a autosomal recessive disease; is a 46,XY complete gonadal dysgenesis
Evidence codes: IAGP association of genotype and phenotype

Associated genes (1):
- DHH (desert hedgehog signaling molecule): implicated, IAGP
